Relations of Homo sapiens AEBP1 in MSigDB transcription factor motif sets, through Pathway Commons

AEBP1 has its expression controlled by JUN.